# PMC10022194-12957 2022 2836 MOESM1 ESM.xlsx-up-regulated-Table S1 Down-regulated And Up-Regulated Differentially Expressed Genes In Three Cohorts

Organism: Homo sapiens
Source: Enrichr library Rummagene signatures
Set type: gene sets mined from supplementary tables of open-access papers
Resource: https://rummagene.com/

Labelled up (1382):
AANAT, ABCA12, ABCA3, ABCB6, ABHD11, ABR, ABRACL, ACE2, ACHE, ACKR4, ACP5, ACRBP, ACSM1, ADA, ADAM28, ADAM8, ADAMDEC1, ADAMTS14, ADAMTS2, ADAMTSL5, ADCY2, ADD2, ADGRE1, ADGRE2, ADGRE5,
ADGRF4, ADORA1, AEN, AFF2, AGAP2, AGBL2, AICDA, AIFM3, AIM2, AJM1, AKR1B10, AKR1B15, AKR1C1, AKR1C2, AKR1C3, AKR1C4, ALAS2, ALDH1A1, ALDH3A1, ALDH3B1, ALDOA, ALG3, ALK, ALKBH6, ALOX15B,
ALOX5AP, AMACR, AMDHD2, AMH, ANKK1, ANKLE1, ANKRD13B, ANO4, ANO9, ANTKMT, ANXA1, ANXA13, ANXA2, ANXA2P2, ANXA2R, ANXA4, AOAH, APBA2, APOBEC3B, APOBEC3D, APOBEC3F, APOBEC3G, APOBEC3H, APOBR, APOL1,
APOL2, APRT, AQP9, AR, ARHGAP11A, ARHGAP22, ARHGAP27, ARHGAP30, ARHGAP45, ARHGAP9, ARHGEF39, ARID3C, ARL11, ARL6IP5, ARMC12, ARMC3, ARMH1, ARPC1B, ARRB2, ARRDC2, ARRDC5, ASF1B, ASGR1, ASIC3, ASIP,
ASPM, ATP2A1, ATP8B3, AURKB, AXIN1, B3GALT5, B4GALT5, BAMBI, BATF, BAX, BBC3, BCAN, BCHE, BCL11A, BCO1, BCO2, BEAN1, BEND6, BEST3, BIN1, BIN2, BIRC3, BIRC5, BIRC7, BIVM,
BLM, BLVRA, BMAL2, BMP1, BOLA2, BOLA2B, BRCA1, BRCA2, BRIP1, BRSK1, BTBD16, BTBD19, BTK, BUB1, C1QA, C1QB, C1QTNF6, C1RL, C1S, C2, C3AR1, C4A, C4B, C4B_2, C5AR1,
C8G, CA9, CABYR, CACNB3, CALB2, CALHM6, CAMK2N2, CAMP, CAPG, CAPN12, CARD11, CARD14, CARD9, CARHSP1, CARMIL2, CASP1, CATIP, CATSPER1, CATSPERG, CAVIN3, CCDC136, CCDC14, CCDC154, CCDC167, CCDC57,
CCDC74A, CCDC74B, CCDC78, CCDC88B, CCER2, CCKBR, CCL17, CCL18, CCL3, CCL3L1, CCL3L3, CCL4, CCL4L1, CCL4L2, CCN5, CCNA2, CCND2, CCNE1, CCNE2, CCNO, CD14, CD151, CD163, CD180, CD1D,
CD200, CD22, CD244, CD247, CD27, CD274, CD276, CD300C, CD300LB, CD300LF, CD33, CD3D, CD3E, CD4, CD44, CD5L, CD6, CD63, CD7, CD70, CD72, CD74, CD84, CD8B, CD8B2,
CD96, CDC25C, CDC45, CDC6, CDCA2, CDCA3, CDCA5, CDCA8, CDH2, CDH6, CDHR1, CDK5R1, CDK5R2, CDK5RAP3, CDKN1A, CDKN2A, CDKN2C, CEACAM3, CEACAM4, CEBPB, CELSR3, CENPA, CENPE, CENPI, CENPU,
CENPW, CERS1, CFAP119, CFAP20DC, CFAP276, CFAP90, CFB, CFD, CFP, CGB1, CGB2, CGB3, CGB5, CGB7, CGB8, CGREF1, CHEK2, CHIT1, CHRNA1, CHRNA5, CHRNA6, CHRNB2, CHTF18, CILP2, CITED4,
CKAP2L, CKLF, CLCF1, CLDN1, CLDN3, CLEC12A, CLEC2D, CLEC4A, CLEC4E, CLEC5A, CLEC7A, CLGN, CLSPN, CLU, CMTM3, CMTM7, CNFN, CNIH2, CNNM1, CNPY3, CNTN6, CNTNAP1, COL23A1, COL27A1, COL8A2,
COLGALT1, CORO6, CORO7, CPA4, CPEB1, CPLX1, CPLX2, CPNE7, CRACR2A, CREG2, CRIP3, CRTAM, CRYAB, CRYBB1, CRYGS, CSF1R, CSF2RA, CSF3R, CST7, CSTB, CTHRC1, CTLA4, CTSC, CTSD, CTSK,
CTSW, CTSZ, CTXN1, CXCL1, CXCL16, CXCL2, CXCL3, CXCL5, CXCL6, CXCR3, CXCR4, CXCR6, CYBA, CYBB, CYBC1, CYP21A1P, CYP21A2, CYP3A5, CYP4F11, CYP4F12, CYP4F2, CYTH4, DAGLB, DAND5, DBNDD1,
DCBLD2, DCST2, DCSTAMP, DDIAS, DDIT3, DDX11, DDX11L8, DDX12P, DEF6, DEPDC1, DGKA, DHRS9, DISP2, DLEU7, DLL3, DLX4, DNA2, DNAAF1, DNAAF3, DNAH2, DNAI1, DNAJB13, DNAJC5B, DNASE2B, DNTT,
DOC2A, DOCK11, DOK1, DOK2, DOK3, DPEP2, DRC7, DRD4, DTNA, DTX2, DUSP10, DUSP23, DYNLT4, E2F1, E2F2, E2F7, E2F8, EBI3, EDA2R, EEF1G, EFCAB12, EFNA3, EGLN3, EIF4EBP3, EIF5A,
EIF5AL1, ELAPOR1, ELFN2, ELOB, ELOVL2, EME1, EME2, EMILIN2, EMP3, EN1, ENKD1, ENTPD2, ENTREP2, EOMES, EPHA7, EPOP, ERCC6L, EREG, ERFE, ESCO2, EXO1, EXOC3L4, EXOSC5, F2, FAAP24,
FABP5, FABP5P3, FADS3, FAM234A, FAM50A, FAM78A, FANCA, FANCI, FASLG, FBLL1, FBLN7, FBXL16, FBXL19, FBXL6, FBXL8, FBXO41, FCGR1A, FCGR1BP, FCGR2A, FCGR3A, FCGR3B, FCHO1, FCHSD1, FCRL6, FERMT3,
FFAR4, FGD2, FGR, FHL1, FJX1, FLNC, FMNL1, FNDC4, FOXD4, FOXD4L1, FOXD4L3, FOXD4L4, FOXD4L5, FOXD4L6, FPR1, FPR2, FPR3, FRMD5, FTL, FUT7, FUT8, FZD1, GAB3, GABRD, GALNS,
GALNT12, GALNT5, GAPDH, GAPT, GAREM2, GCKR, GDA, GDAP1L1, GDF5, GFI1, GGT1, GGT2P, GGT3P, GGTLC1, GGTLC2, GGTLC3, GJB4, GJB5, GLA, GLIS1, GM2A, GMIP, GNA15, GNRH1, GOLGA7B,
GPC2, GPNMB, GPR141, GPR150, GPR153, GPR15LG, GPR19, GPR37, GPR45, GPR65, GPR82, GPR84, GPRIN1, GPSM3, GRIN2D, GRIN3B, GRM8, GRN, GSS, GTF3A, GTSE1, GTSF1, GXYLT2, GZMA, GZMB,
GZMH, GZMK, GZMM, H2AC25, H2AC4, H2AC8, H2AJ, H2BC11, H2BC13, H2BC26, H2BC5, H4C1, H4C11, H4C12, H4C13, H4C14, H4C15, H4C16, H4C2, H4C3, H4C4, H4C5, H4C6, H4C8, H4C9,
HAGHL, HAS3, HASPIN, HAUS7, HAVCR1, HAVCR2, HBQ1, HCFC1R1, HCLS1, HCST, HDAC10, HES6, HGFAC, HHIPL2, HILPDA, HJURP, HK3, HLA-DMA, HLA-DOB, HLA-DQA1, HLA-DQA2, HLA-DQB1, HLA-DQB2, HLA-DRA, HMGA2,
HMGB3, HMOX1, HOMER3, HOXA1, HOXA3, HOXC11, HOXC13, HPCA, HPGDS, HPX, HRH1, HRK, HROB, HS3ST1, HS3ST2, HSD3B7, HSF4, HSPB1, HSPB2, HTR3A, HTR7, HYDIN, IBSP, ICOS, IDUA,
IFFO1, IFI27, IFI27L1, IFI27L2, IFITM10, IFNE, IGF2BP3, IGFBP6, IGFLR1, IGLON5, IKBKE, IKZF3, IL10, IL12RB1, IL18, IL20RB, IL2RA, IL2RB, IL4I1, IL4R, INHBE, INPP5D, INSL3, IQGAP3, IRF5,
IRX3, ISG15, ITGA3, ITGAD, ITGAL, ITGAX, ITGB4, ITGB8, ITPKA, ITPRIPL1, JAK3, JAKMIP1, JAML, JPH2, JSRP1, KCNH2, KCNH8, KCNJ4, KCNK7, KCNN4, KCNQ3, KCNV1, KCTD13, KCTD4, KDELR3,
KHDC1, KHDC1L, KIAA0319, KIAA0930, KIF14, KIF15, KIF18A, KIF18B, KIF2C, KIFC1, KLHL31, KLHL6, KLK14, KLRB1, KLRC1, KLRC4, KLRC4-KLRK1, KLRD1, KLRK1, KMT5C, KNDC1, KNTC1, KREMEN2, KRT18, KRT20,
KRT222, KRT36, KRT8, KRT80, KRT81, KRT86, KRTAP1-1, KRTAP1-3, KRTAP1-4, KRTAP1-5, LAG3, LAIR1, LAIR2, LAMA1, LAMA3, LAT, LBX2, LDAF1, LDLRAD3, LEMD1, LENG9, LGALS1, LGALS12, LGALS3, LGALS3BP,
LGALS9, LGALS9B, LGALS9C, LGI3, LHB, LILRA1, LILRA2, LILRA3, LILRA4, LILRA5, LILRA6, LILRB1, LILRB2, LILRB5, LIMD2, LIMK1, LINGO3, LIPA, LIPC, LNP1, LPAR5, LPCAT1, LPXN, LRAT, LRGUK,
LRRC20, LRRC23, LRRC25, LRRC3, LRRC36, LRRC39, LRRC45, LRRC46, LRRC75B, LRRK2, LRRN4, LRRTM4, LTA, LTB4R, LTB4R2, LTBR, LUC7L, LY6H, LY9, LYG1, LYZ, MADCAM1, MAP3K7CL, MAP4K1, MAP7D3,
MAPK15, MARCKS, MARCO, MASP1, MAST1, MATK, MC1R, MCEMP1, MCM10, MCU, MCUB, MDK, MDM2, MEAK7, MEIS3, MEIS3P1, MEIS3P2, MESP1, MESP2, MET, METRN, METTL26, METTL27, MGAT4B, MGST1,
MICAL1, MICALL2, MICOS10-NBL1, MILR1, MKI67, MLIP, MLKL, MMP11, MMP14, MMP9, MND1, MNDA, MNX1, MOGAT1, MORN5, MPG, MPO, MROH6, MS4A14, MS4A4A, MS4A4E, MS4A7, MSC, MSH5, MSR1,
MSX2, MTCP1, MTFR2, MUC3A, MUC3B, MVP, MXD3, MYBL2, MYO1A, MYO1G, MYO3A, MZT2A, MZT2B, NABP1, NALF2, NBL1, NCAPG, NCAPH, NCF1, NCF1B, NCF1C, NCF2, NCF4, NCR3, NDC80,
NDUFAF8, NEFL, NEFM, NEIL3, NEK2, NEU1, NFAM1, NFKBIZ, NINJ2, NIPAL4, NIT2, NKAIN1, NKG7, NKX2-2, NKX2-8, NLRP12, NME1-NME2, NME2, NME2P1, NME8, NME9, NOD2, NOPCHAP1, NPAS2, NPTX2,
NPTXR, NQO1, NR1H4, NR2C2AP, NRBP2, NRG3, NRM, NRTN, NRXN2, NT5DC3, NTN5, NUDT1, NUF2, NUMBL, NUTF2, NXNL2, OAS1, OASL, OCIAD2, OCM, OCM2, ODAD4, OIP5, OLIG3, OMG,
ONECUT2, ORAI3, ORC1, ORC6, OSCAR, OSGIN1, OSM, OSR1, OTOA, OVGP1, OXCT2, OXTR, P2RX4, P2RX5, P2RX7, P2RY12, P3H4, P4HB, PADI1, PAQR4, PAQR6, PAQR9, PARVG, PATL2, PCDHB10,
PCDHB2, PCDHB9, PCLAF, PCSK4, PDCD1, PDE6B, PDF, PERM1, PFKFB4, PFN1, PGAP4, PGGHG, PGLS, PHETA1, PHKA1, PHLDA3, PHYHIPL, PIERCE1, PIF1, PIGR, PIGZ, PIK3AP1, PIK3R2, PIK3R5, PIK3R6,
PILRB, PIMREG, PIP, PJVK, PKD2L1, PKDCC, PKIB, PKMYT1, PLA2G2D, PLAAT3, PLAUR, PLCB2, PLCD3, PLCH1, PLD4, PLEK, PLEKHA4, PLEKHN1, PLK1, PLOD2, PLOD3, PLPP2, PLPPR5, PLTP, PLXNC1,
PMFBP1, PNCK, POLE2, POLG2, POLQ, POLR2J, POLR2J2, POLR2J3, POU5F1, POU5F1B, PPM1N, PPP1R14B, PPP1R14C, PPP1R35, PPP1R3G, PRAM1, PRELID3A, PRF1, PROCA1, PRR11, PRR7, PRSS21, PRSS36, PRSS53, PRSS57,
PSMB3, PSORS1C2, PSTPIP1, PTCHD4, PTCRA, PTGFRN, PTPN22, PTPRH, PVRIG, PXDN, PYCR1, PYGL, PYHIN1, QRFPR, RAB26, RAB32, RAB37, RAB6B, RAB7B, RAB9B, RAD51, RAD54L, RAD9A, RAP2B, RARRES1,
RARRES2, RASAL3, RASGEF1C, RASGRP4, RASSF2, RASSF4, RASSF6, RDH5, RDM1, REEP4, RELL2, RELT, REP15, RETN, RGS12, RGS14, RGS17, RGS19, RGS20, RHBDF1, RHBDL2, RHEBL1, RHOH, RHPN1, RIBC2,
RIMKLA, RIMS2, RIN1, RIN3, RNASE2, RNASE3, RNASE6, RNASEH2A, RND3, RNF213, RNF217, RNFT2, ROMO1, ROPN1L, RPL12, RPL13, RPL23, RPL27, RPL28, RPL36, RPL36A, RPL37, RPL38, RPL39, RPS15A,
RPS19, RPS2, RPS20, RPS21, RRAD, RSPO4, RTN4R, RTP4, RUFY4, RUNDC3A, RUNX3, S100A1, S100A10, S100A11, S100A9, SAA1, SAA2, SAA4, SAC3D1, SAMD14, SAP30, SAPCD1, SATB2, SCEL, SCG2,
SCG3, SCG5, SCGN, SCIMP, SCN1B, SCX, SEL1L3, SELPLG, SEM1, SEMA6A, SERPINA1, SERPINE2, SERPINH1, SEZ6L, SGO1, SH2D1A, SH2D2A, SH2D5, SH3BGRL3, SH3BP1, SH3RF2, SH3RF3, SHC2, SHH, SHISA9,
SHISAL2A, SHOX2, SIGLEC1, SIGLEC10, SIGLEC11, SIGLEC14, SIGLEC16, SIGLEC24P, SIGLEC5, SIGLEC6, SIGLECL1, SIRPA, SIRPB1, SIRPG, SIRT7, SIT1, SKA1, SKA3, SLA, SLA2, SLAMF6, SLAMF7, SLAMF9, SLC11A1, SLC12A5,
SLC15A3, SLC15A4, SLC16A3, SLC16A6, SLC17A2, SLC17A9, SLC1A3, SLC1A4, SLC25A37, SLC27A3, SLC28A3, SLC2A14, SLC2A3, SLC34A2, SLC35F6, SLC37A2, SLC45A2, SLC6A20, SLC7A11, SLC9A9, SLC9C1, SLFNL1, SLITRK5, SMIM29, SMPDL3B,
SNAI3, SNAP25, SNORC, SNRPF, SNX20, SNX22, SNX32, SOWAHD, SOX8, SOX9, SP140, SP140L, SPACDR, SPATA18, SPATS2L, SPC24, SPC25, SPHK1, SPI1, SPINK13, SPN, SPOCD1, SPON2, SPP1, SPSB1,
SQOR, SQSTM1, SRCIN1, SRM, SRRM3, SRSF12, ST8SIA4, STAC3, STAG3, STAT4, STEAP3, STMN3, STRA8, STX1B, STX4, SULF2, SULT1C3, SULT1C4, SULT4A1, SYCE1L, SYCE3, SYNGR4, SYT12, SYT14, SYT16,
SYTL3, TACC3, TAF10, TAGAP, TALDO1, TAPBP, TAS2R19, TAS2R20, TAS2R30, TAS2R31, TAS2R33, TAS2R36, TAS2R43, TAS2R45, TAS2R46, TAS2R50, TBC1D10C, TBX15, TBX21, TBXAS1, TCHH, TDRD6, TEDC2, TENM1, TERT,
TESC, TEX11, TFPI, TFPI2, TFR2, TGFBI, THBS2, THEMIS2, THOC6, TICRR, TIGIT, TIMP1, TIPE2, TLL2, TLR2, TLR6, TLR7, TLR8, TM4SF19, TMC8, TMEM121B, TMEM132A, TMEM140, TMEM156, TMEM171,
TMEM176A, TMEM178B, TMEM200A, TMEM208, TMEM221, TMEM253, TMEM270, TMEM44, TMEM54, TMEM74B, TMEM86B, TMEM92, TMEM98, TMIGD3, TMPRSS6, TMPRSS9, TMSB10, TNFAIP2, TNFAIP8, TNFRSF10A, TNFRSF10B, TNFRSF10C, TNFRSF10D, TNFRSF12A, TNFRSF14,
TNFRSF18, TNFRSF9, TNFSF14, TNFSF8, TNIP3, TNNI2, TNNI3, TNNT1, TP53I13, TP53INP1, TP73, TPRG1, TRABD2B, TRADD, TRAF2, TRAIP, TRAPPC1, TREM1, TREML1, TRIB3, TRIM16, TRIM16L, TRIM31, TRIM36, TRIM38,
TRIM47, TRIM50, TRIM9, TROAP, TRPA1, TRPM2, TRPM8, TSACC, TSNAXIP1, TSPAN10, TSPAN4, TTC39A, TTLL2, TUBA1A, TUBB3, TUBB4A, TUSC3, TWF2, TXN, UBASH3A, UBASH3B, UCN, UGCG, UGT1A6, UHRF1,
ULBP1, ULBP2, ULBP3, UNC13D, UNC5A, UPK3A, UPK3B, UTS2, VAT1, VAV1, VCAM1, VCAN, VGF, VIM, VMO1, VMP1, VSIG1, VSIG10L, VSIG4, VSTM2A, VSTM2L, VWA5B2, VXN, WAS, WDR38,
WDR62, WDR90, WFDC12, WFDC5, WNT10B, WNT5A, XCL1, XCL2, XDH, XKR4, XKR9, XRCC2, YBX3, YPEL4, ZAP70, ZBBX, ZBP1, ZDHHC11, ZDHHC11B, ZG16B, ZMAT3, ZMYND10, ZMYND15, ZNF280B, ZNF365,
ZNF385A, ZNF385B, ZNF474, ZNF683, ZNF692, ZNF771, ZP3

Study: PMC10022194
